Organism: Homo sapiens
Source: DisGeNET, all sources
Class: Disease or Syndrome

Score below 0.1, mostly text-mined (58):
PRDX2, IFNG, TLR4, TNF, HSPD1, IL6, ALB, CRK, CRP, MAPK14, CSF2, SLC25A10, HBEGF, EMD, F2, FOS, FOSB, GAPDH, GCY, GPT, CXCL2, HLA-A, HLA-C, HMGB1, IFNA1,
IFNA13, IFNB1, IL1B, IL10, JUN, JUNB, JUND, LAMC2, LCN2, MAPK1, HTRA1, RELA, CCL2, SYT1, TLR2, VWF, XPO1, AIMP2, COPB2, GRAP2, GNLY, AHSA1, ACKR5, RNF19A, POLDIP2,
HAVCR1, HSPA14, ATG3, GORASP1, WNK1, NLRC5, LRSAM1, PPP1R42

Disease: Scrub Typhus
UMLS: C0036472
